Organism: Homo sapiens
Source: ChEA3 tissue library, osteoblast
Content: genes co-expressed with the factor in samples of this tissue

Co-expressed genes (300):
TXN, PSMD12, NMB, MSANTD3, PSMD14, SUGT1, RNF2, BRAP, TRMT10C, HSPA14, TMEM38B, CEBPZ, EIF4E, CEP20, AKR1B10, ZNF143, MTPAP, MED6, ASF1A, PRELID3B, FRG2FP, SLU7, KRTAP21-2, TXNDC9, DCLRE1C,
MRPL42, PCGF6, TXNL1, ZFAND2A, RNASEH2B, CCNC, CBX3, SYAP1, ELOVL7, RLIG1, TEX30, MTHFD2L, RNF168, CACYBP, EIF3M, DNTTIP2, BTK, SPANXB1, RARS1, ZNF100, MEIOC, MMADHC, ZNF66, SSBP1, LLPH,
RND1, PSMD6, GTF2B, COX16, LRRC74BNL, SNRPB2, MYCBP, FAM204A, DNAJA2, ZNF788P, MZT1, TMEM170A, SFMBT1, DNAJC2, HAUS6, CHCHD3, NOVA2, PSMC1, SFR1, POC1B, GNG10, EEF1AKMT2, CNBP, RPP14, SRFBP1,
ZC3H15, KCMF1, LCORL, SUB1, MRPL30, ZNF85, PSMB1, NT5C3A, HSD3BP5, SLC25A53, CGAS, BLOC1S2, ZPR1, POMP, UBE2D3, ZNF394, CYCS, COPS8, VTA1, CRIPT, MRPL35, MNAT1, B9D2, NGDN, TSNAX,
TCP1, NEXMIF, SLC25A33, SERTAD1, ATP6V0D2, COPS2, TRDMT1, FAM133B, MIX23, MAIP1, ATG5, YES1, RRAD, GTF2F2, MRPL50, UCHL5, CAMK4, SNRPD1, CWF19L2, BEST3, CDC123, CCDC59, CASP6, EFCAB11, FBXO48,
ELP4, CTSV, CCL20, RNF8, HSPE1, ZNF492, SREK1IP1, SET, CCT8, MAFA, SPCS1, CSF2, DPH6, HAT1, UBE3D, ZNF71, WDR43, ZNF695, PSMA3, GPN3, H3-3B, NPM1, MRPL18, HBA2, PTRH2,
NAA20, IDH3A, GEMIN2, CMC2, TWNK, UIMC1, SLF1, ANAPC10, UBE2E1, GTPBP8, FAM216A, MLF1, BCCIP, CNOT7, QTRT2, CCDC18, PAX5, SMIM8, CMC1, PSMA4, NUP54, RP11-395C17.1, SUMO2, NAE1, CYRIB,
MIMS1, UTP11, H2BC11, SUV39H2, YEATS4, TSGA10IP, SUMO1, MED17, WTAP, ACTR6, APOO, ETV3, RP3-403A15.5, RPGR, FRG1, CISD1, PIGH, ATP6V1D, TMED1, BICDL1, AC007040.11, MRPS22, AICDA, MRPS28, MRPS18C,
PPIAL4G, ZNF286B, LRR1, FABP5, MRPL47, MRPL39, RGS9, MRPS17, NOP58, SACK1A, PSMG2, RNF138, APIP, MAGOHB, RPF1, CD3G, MTAP, STARD3NL, PRELID2, SMN2, PRDX1, ALG14, NDUFAF5, MRPL14, GLRX3,
ZNF876P, CDC5L, CCDC138, CHCHD4, TFAM, GPR85, RBM34, GCSH, ACP1, GGH, GTF2E2, ZUP1, CENPQ, PRPF18, TMEM14B, ZNF101, EXOSC3, C5orf34, GCFC2, POLR3K, IER3IP1, IFT25, TBCA, ELOC, ITGAX,
WDR89, C16orf54, ZNF544, TP53RK, KLF17, CYB5R4, SMC1B, IMMP1L, CENPN, IHO1, NSMCE2, GTF2A2, MTRF1L, C8orf88, LYSMD2, SNRPE, TP53AIP1, TIPIN, TMA16, POLR2K, POLB, PCMT1, LSM5, DRC9, ATOX1,
LRRC75A, COX11, NUDT19, FUNDC1, H2BC8, SCLT1, SDHB, SOD1, DNAL1, HSBP1, HMGB3, RP11-356I18.1, RFX6, MRPL13, NDUFV2, SNRPD3, DEPDC7, HSPA4, CH17-472G23.2, CCDC38, RRP8, NIFK, SEC61G, BOLA3, PLGRKT

Transcription factor: ZNF267 (zinc finger protein 267)
